Organism: Homo sapiens
Source: miEAA, GO Annotations indirect mature

microRNAs (470):
hsa-let-7b-5p, hsa-let-7e-5p, hsa-miR-1-3p, hsa-miR-100-5p, hsa-miR-101-3p, hsa-miR-106b-3p, hsa-miR-106b-5p, hsa-miR-10a-5p, hsa-miR-1182, hsa-miR-1200, hsa-miR-1207-5p, hsa-miR-1226-3p, hsa-miR-122b-3p, hsa-miR-1233-5p, hsa-miR-1238-5p, hsa-miR-124-3p, hsa-miR-1244, hsa-miR-1251-5p, hsa-miR-1252-3p, hsa-miR-1255a, hsa-miR-1255b-5p, hsa-miR-125b-5p, hsa-miR-1266-5p, hsa-miR-1273h-5p, hsa-miR-1277-5p,
hsa-miR-1278, hsa-miR-1285-3p, hsa-miR-1292-5p, hsa-miR-1296-3p, hsa-miR-1296-5p, hsa-miR-1301-3p, hsa-miR-1302, hsa-miR-1304-3p, hsa-miR-130b-3p, hsa-miR-130b-5p, hsa-miR-1323, hsa-miR-133a-5p, hsa-miR-134-5p, hsa-miR-1343-5p, hsa-miR-138-5p, hsa-miR-139-3p, hsa-miR-139-5p, hsa-miR-141-5p, hsa-miR-143-3p, hsa-miR-145-5p, hsa-miR-147a, hsa-miR-148a-3p, hsa-miR-148b-3p, hsa-miR-149-3p, hsa-miR-151a-5p,
hsa-miR-152-3p, hsa-miR-155-5p, hsa-miR-15b-5p, hsa-miR-16-5p, hsa-miR-17-3p, hsa-miR-17-5p, hsa-miR-181a-5p, hsa-miR-181d-5p, hsa-miR-182-5p, hsa-miR-1827, hsa-miR-183-5p, hsa-miR-185-3p, hsa-miR-185-5p, hsa-miR-186-5p, hsa-miR-18a-3p, hsa-miR-1909-3p, hsa-miR-190a-3p, hsa-miR-1910-3p, hsa-miR-192-5p, hsa-miR-193b-3p, hsa-miR-194-3p, hsa-miR-196a-3p, hsa-miR-197-3p, hsa-miR-1976, hsa-miR-200c-5p,
hsa-miR-204-5p, hsa-miR-208a-5p, hsa-miR-208b-5p, hsa-miR-20a-5p, hsa-miR-20b-5p, hsa-miR-21-3p, hsa-miR-210-3p, hsa-miR-2110, hsa-miR-2115-3p, hsa-miR-214-3p, hsa-miR-215-5p, hsa-miR-218-5p, hsa-miR-219a-2-3p, hsa-miR-222-3p, hsa-miR-223-5p, hsa-miR-224-5p, hsa-miR-2276-5p, hsa-miR-23a-3p, hsa-miR-23a-5p, hsa-miR-23b-5p, hsa-miR-2467-3p, hsa-miR-25-3p, hsa-miR-26b-5p, hsa-miR-27a-3p, hsa-miR-296-3p,
hsa-miR-29b-1-5p, hsa-miR-29b-2-5p, hsa-miR-3064-5p, hsa-miR-30a-5p, hsa-miR-30b-3p, hsa-miR-30c-5p, hsa-miR-30e-5p, hsa-miR-31-5p, hsa-miR-3117-5p, hsa-miR-3118, hsa-miR-3120-5p, hsa-miR-3124-3p, hsa-miR-3125, hsa-miR-3127-3p, hsa-miR-3133, hsa-miR-3144-5p, hsa-miR-3149, hsa-miR-3150b-3p, hsa-miR-3151-5p, hsa-miR-3157-5p, hsa-miR-3160-3p, hsa-miR-3160-5p, hsa-miR-3161, hsa-miR-3164, hsa-miR-3175,
hsa-miR-3187-5p, hsa-miR-3191-3p, hsa-miR-3192-5p, hsa-miR-3202, hsa-miR-320a-3p, hsa-miR-324-3p, hsa-miR-328-5p, hsa-miR-329-3p, hsa-miR-330-5p, hsa-miR-331-3p, hsa-miR-335-3p, hsa-miR-335-5p, hsa-miR-339-5p, hsa-miR-33a-3p, hsa-miR-346, hsa-miR-34a-5p, hsa-miR-34c-5p, hsa-miR-3605-5p, hsa-miR-361-5p, hsa-miR-3612, hsa-miR-3619-5p, hsa-miR-362-3p, hsa-miR-362-5p, hsa-miR-3620-3p, hsa-miR-3664-5p,
hsa-miR-3668, hsa-miR-3674, hsa-miR-3675-5p, hsa-miR-3682-3p, hsa-miR-3689a-3p, hsa-miR-3689b-3p, hsa-miR-3689c, hsa-miR-370-3p, hsa-miR-371a-5p, hsa-miR-373-3p, hsa-miR-374a-3p, hsa-miR-375-3p, hsa-miR-377-5p, hsa-miR-378a-3p, hsa-miR-3916, hsa-miR-3925-5p, hsa-miR-3929, hsa-miR-3941, hsa-miR-3943, hsa-miR-410-3p, hsa-miR-421, hsa-miR-422a, hsa-miR-425-5p, hsa-miR-4257, hsa-miR-4261,
hsa-miR-4271, hsa-miR-4279, hsa-miR-4283, hsa-miR-4298, hsa-miR-4300, hsa-miR-4306, hsa-miR-4323, hsa-miR-4324, hsa-miR-4446-5p, hsa-miR-4447, hsa-miR-4472, hsa-miR-4477b, hsa-miR-4478, hsa-miR-4481, hsa-miR-4487, hsa-miR-4489, hsa-miR-4496, hsa-miR-4501, hsa-miR-4510, hsa-miR-4524b-3p, hsa-miR-4530, hsa-miR-455-3p, hsa-miR-4633-3p, hsa-miR-4639-3p, hsa-miR-4640-5p,
hsa-miR-4641, hsa-miR-4644, hsa-miR-4648, hsa-miR-4649-3p, hsa-miR-4652-5p, hsa-miR-4659a-3p, hsa-miR-4659b-3p, hsa-miR-4677-3p, hsa-miR-4679, hsa-miR-4685-5p, hsa-miR-4688, hsa-miR-4689, hsa-miR-4703-3p, hsa-miR-4709-5p, hsa-miR-4712-3p, hsa-miR-4716-3p, hsa-miR-4722-3p, hsa-miR-4722-5p, hsa-miR-4723-5p, hsa-miR-4724-5p, hsa-miR-4725-3p, hsa-miR-4726-5p, hsa-miR-4727-5p, hsa-miR-4728-5p, hsa-miR-4731-3p,
hsa-miR-4732-5p, hsa-miR-4733-3p, hsa-miR-4745-5p, hsa-miR-4747-5p, hsa-miR-4753-3p, hsa-miR-4755-5p, hsa-miR-4758-3p, hsa-miR-4762-5p, hsa-miR-4768-3p, hsa-miR-4768-5p, hsa-miR-4769-3p, hsa-miR-4770, hsa-miR-4784, hsa-miR-4801, hsa-miR-484, hsa-miR-485-3p, hsa-miR-485-5p, hsa-miR-490-3p, hsa-miR-491-5p, hsa-miR-495-3p, hsa-miR-497-3p, hsa-miR-498-5p, hsa-miR-4999-3p, hsa-miR-499b-5p, hsa-miR-5003-5p,
hsa-miR-5006-3p, hsa-miR-500b-5p, hsa-miR-501-5p, hsa-miR-5011-5p, hsa-miR-505-5p, hsa-miR-508-5p, hsa-miR-5091, hsa-miR-5092, hsa-miR-5093, hsa-miR-511-3p, hsa-miR-511-5p, hsa-miR-512-5p, hsa-miR-517-5p, hsa-miR-5189-5p, hsa-miR-518d-5p, hsa-miR-518e-5p, hsa-miR-518f-5p, hsa-miR-5196-5p, hsa-miR-519a-5p, hsa-miR-519b-5p, hsa-miR-519c-5p, hsa-miR-519d-3p, hsa-miR-520c-5p, hsa-miR-520d-5p, hsa-miR-520g-5p,
hsa-miR-522-5p, hsa-miR-523-5p, hsa-miR-524-5p, hsa-miR-526a-5p, hsa-miR-532-5p, hsa-miR-539-3p, hsa-miR-544a, hsa-miR-544b, hsa-miR-548a-3p, hsa-miR-548a-5p, hsa-miR-548ab, hsa-miR-548ad-5p, hsa-miR-548ae-5p, hsa-miR-548ak, hsa-miR-548am-5p, hsa-miR-548ap-5p, hsa-miR-548aq-5p, hsa-miR-548ar-3p, hsa-miR-548ar-5p, hsa-miR-548as-5p, hsa-miR-548au-5p, hsa-miR-548av-5p, hsa-miR-548ay-5p, hsa-miR-548az-3p, hsa-miR-548b-5p,
hsa-miR-548bb-5p, hsa-miR-548c-5p, hsa-miR-548d-5p, hsa-miR-548e-3p, hsa-miR-548e-5p, hsa-miR-548f-3p, hsa-miR-548h-5p, hsa-miR-548i, hsa-miR-548j-5p, hsa-miR-548k, hsa-miR-548l, hsa-miR-548o-5p, hsa-miR-548w, hsa-miR-548y, hsa-miR-550a-3p, hsa-miR-558, hsa-miR-5584-5p, hsa-miR-5589-3p, hsa-miR-559, hsa-miR-5590-5p, hsa-miR-5591-5p, hsa-miR-5683, hsa-miR-5688, hsa-miR-5698, hsa-miR-582-5p,
hsa-miR-590-3p, hsa-miR-600, hsa-miR-603, hsa-miR-604, hsa-miR-6077, hsa-miR-6086, hsa-miR-6088, hsa-miR-6090, hsa-miR-612, hsa-miR-6127, hsa-miR-6128, hsa-miR-6129, hsa-miR-6130, hsa-miR-6131, hsa-miR-6133, hsa-miR-615-3p, hsa-miR-626, hsa-miR-634, hsa-miR-642a-3p, hsa-miR-642a-5p, hsa-miR-642b-3p, hsa-miR-647, hsa-miR-6499-3p, hsa-miR-650, hsa-miR-6500-5p,
hsa-miR-6506-3p, hsa-miR-651-3p, hsa-miR-6510-5p, hsa-miR-6511a-5p, hsa-miR-6512-3p, hsa-miR-6512-5p, hsa-miR-6516-5p, hsa-miR-656-3p, hsa-miR-660-3p, hsa-miR-661, hsa-miR-665, hsa-miR-6716-5p, hsa-miR-6720-5p, hsa-miR-6722-3p, hsa-miR-6726-5p, hsa-miR-6727-3p, hsa-miR-6731-5p, hsa-miR-6740-3p, hsa-miR-6742-5p, hsa-miR-6743-5p, hsa-miR-6747-3p, hsa-miR-6755-3p, hsa-miR-6756-3p, hsa-miR-6758-5p, hsa-miR-6760-3p,
hsa-miR-6760-5p, hsa-miR-6762-3p, hsa-miR-6762-5p, hsa-miR-6776-3p, hsa-miR-6778-5p, hsa-miR-6779-5p, hsa-miR-6780a-5p, hsa-miR-6780b-5p, hsa-miR-6785-5p, hsa-miR-6791-3p, hsa-miR-6794-3p, hsa-miR-6794-5p, hsa-miR-6795-5p, hsa-miR-6796-3p, hsa-miR-6796-5p, hsa-miR-6798-3p, hsa-miR-6798-5p, hsa-miR-6799-5p, hsa-miR-6804-5p, hsa-miR-6808-5p, hsa-miR-6809-3p, hsa-miR-6810-5p, hsa-miR-6817-5p, hsa-miR-6818-5p, hsa-miR-6820-3p,
hsa-miR-6826-3p, hsa-miR-6827-5p, hsa-miR-6829-3p, hsa-miR-6830-3p, hsa-miR-6832-5p, hsa-miR-6833-3p, hsa-miR-6835-3p, hsa-miR-6837-5p, hsa-miR-6842-3p, hsa-miR-6845-3p, hsa-miR-6845-5p, hsa-miR-6847-5p, hsa-miR-6849-3p, hsa-miR-6856-5p, hsa-miR-6858-5p, hsa-miR-6859-5p, hsa-miR-6860, hsa-miR-6863, hsa-miR-6867-5p, hsa-miR-6869-5p, hsa-miR-6870-5p, hsa-miR-6873-5p, hsa-miR-6874-5p, hsa-miR-6875-3p, hsa-miR-6876-3p,
hsa-miR-6881-3p, hsa-miR-6883-5p, hsa-miR-6884-5p, hsa-miR-6885-5p, hsa-miR-6887-5p, hsa-miR-6888-3p, hsa-miR-6892-3p, hsa-miR-6893-3p, hsa-miR-6893-5p, hsa-miR-7-1-3p, hsa-miR-7-2-3p, hsa-miR-7106-5p, hsa-miR-7109-5p, hsa-miR-7111-5p, hsa-miR-7112-3p, hsa-miR-7113-5p, hsa-miR-7160-5p, hsa-miR-744-5p, hsa-miR-7515, hsa-miR-760, hsa-miR-761, hsa-miR-766-3p, hsa-miR-766-5p, hsa-miR-7702, hsa-miR-7851-3p,
hsa-miR-7856-5p, hsa-miR-8054, hsa-miR-8066, hsa-miR-8068, hsa-miR-8085, hsa-miR-8485, hsa-miR-877-3p, hsa-miR-889-3p, hsa-miR-920, hsa-miR-92a-3p, hsa-miR-93-3p, hsa-miR-93-5p, hsa-miR-933, hsa-miR-935, hsa-miR-939-3p, hsa-miR-939-5p, hsa-miR-940, hsa-miR-9500, hsa-miR-99a-3p, hsa-miR-99b-3p

microRNA set: telomere maintenance via telomerase (GO:0007004)
